Phenotype: actomyosin contractile ring actin filament
Species: Drosophila melanogaster
Database: FlyBase phenotype annotations (phenotypic class, or the anatomical structure affected)

Genes whose perturbation gives this phenotype (1):
- AnxB11 (Annexin B11): AnxB11<KO> (embryonic stage) PMID:38874345
